# GO0070411 i smad binding

Organism: Homo sapiens
Source: miEAA, miRWalk GO mature

microRNAs (60):
hsa-let-7c hsa-let-7c-5p hsa-let-7d-5p hsa-miR-100-5p hsa-miR-101-3p hsa-miR-103a-3p hsa-miR-1226-3p hsa-miR-124-3p hsa-miR-128-3p hsa-miR-130a-3p hsa-miR-130b-3p hsa-miR-140-5p hsa-miR-142-3p hsa-miR-146a-5p hsa-miR-155-5p hsa-miR-15b-5p hsa-miR-16-5p hsa-miR-17-5p hsa-miR-182-5p hsa-miR-186-5p hsa-miR-18a-5p hsa-miR-199a-5p hsa-miR-19a-3p hsa-miR-19b-3p hsa-miR-200a-3p
hsa-miR-200b-3p hsa-miR-204-5p hsa-miR-20a-5p hsa-miR-21-5p hsa-miR-214-3p hsa-miR-216a-5p hsa-miR-217-5p hsa-miR-221-3p hsa-miR-224-5p hsa-miR-25-3p hsa-miR-26a-5p hsa-miR-26b-5p hsa-miR-301a-3p hsa-miR-30a-5p hsa-miR-30b-5p hsa-miR-30c-5p hsa-miR-30d-5p hsa-miR-320a-3p hsa-miR-320c hsa-miR-324-5p hsa-miR-331-3p hsa-miR-335-5p hsa-miR-34a-5p hsa-miR-424-5p hsa-miR-454-3p
hsa-miR-483-3p hsa-miR-484 hsa-miR-520h hsa-miR-532-3p hsa-miR-652-3p hsa-miR-744-5p hsa-miR-769-3p hsa-miR-92a-3p hsa-miR-93-5p hsa-miR-98-5p
